Organism: Saccharomyces cerevisiae S288C
Source: Alliance of Genome Resources disease annotations
Evidence codes: IEA electronic annotation; ISS sequence or structural similarity

Associated genes (1):
- TOP2 (DNA topoisomerase 2): implicated via orthology, IEA based on TOP2B (Hsa) | implicated, ISS based on TOP2B (Hsa) PMID:31409799

Further genes annotated to more specific terms (9):
- AAH1 (adenine deaminase)
- ERG12 (mevalonate kinase)
- HRD3 (ubiquitin ligase complex subunit HRD3)
- LHS1 (Hsp70 family chaperone LHS1)
- PKC1 (protein kinase C)
- SEC61 (translocon subunit SEC61)
- SSH1 (Ssh1p)
- UNG1 (uracil-DNA glycosylase)
- YKE4 (Zn(2+) transporter YKE4)

Disease: B cell deficiency
A primary immunnodeficiency disease that is caused by a lack of infection-fighting antibody producing B cells (immunoglobulins) or B cells that are not functioning properly.
Identifier: DOID:2115
Synonyms: B cell (antibody) deficiencies; immunoglobulin heavy chain deficiency; immunoglobulin heavy chain deletion
Parent terms: is a primary immunodeficiency disease
Child terms with annotated genes: agammaglobulinemia (7); hyperimmunoglobulin syndrome (2); selective immunoglobulin deficiency disease (2)
